# Storm syndrome

Organism: Homo sapiens
Source: Enrichr library Rare Diseases AutoRIF ARCHS4 Predictions
Set type: genes associated with a disease
Resource: https://amp.pharm.mssm.edu/geneshot/

Genes (200):
ABTB1, ACSL1, ADA2, ADAM8, ADCY7, ADGRE2, ADGRE5, ADORA2A, ALOX5, AMPD3, ANXA11, AOAH, AP5B1, APOBR, APOL6, AQP9, ARAP1, ARHGAP27, ARHGAP30, ARHGAP4, ARHGAP45, ARRB2, BCL3, C3AR1, C5AR1,
CASP5, CCR1, CCR5, CD14, CD274, CD4, CD53, CD68, CDC42SE1, CEBPB, CLEC4E, CORO1A, CSF1R, CSF2RB, CSK, CTSS, CTSZ, CYBA, CYBB, CYTH1, CYTH4, DHX58, EFHD2, EHBP1L1, EHD1,
ELF4, ELL, EMILIN2, FCER1G, FCGRT, FGR, FMNL1, GAK, GBP2, GMIP, GNAI2, GPR132, GPR84, GPSM3, GRAMD1A, GRN, HCK, HCLS1, HELZ2, HK3, HLA-A, HLA-B, HLA-E, ICAM1, IFI30,
IFIT3, IFNGR2, IL10RA, IL17RA, IL4R, IL6R, IRF1, IRF5, IRF7, IRF9, ISG20, ITGAX, LAPTM5, LCP1, LCP2, LGALS9, LILRA6, LILRB1, LILRB2, LILRB3, LILRB4, LITAF, LRP10, LRRC25, LSP1,
LYN, MAN2B1, MAPKAPK2, MGAT1, MOB3C, MPEG1, MVP, MX2, MYO1F, MYO1G, MYO9B, NADK, NCF1, NCF1B, NCF1C, NCF2, NCKAP1L, NFAM1, NFKB1, NFKB2, NINJ1, NLRC5, NOD2, NPL, OAS1,
OAS2, OGFR, OSCAR, PARP10, PARP12, PARP14, PFKFB3, PIK3AP1, PIK3R5, PILRA, PIM3, PLAUR, PLCB2, PLEKHO1, PLEKHO2, PML, PPM1M, PPP1R18, PRKCD, PSAP, PTAFR, PTPN6, RAPGEF1, RASSF5, RELB,
RHOG, RIN3, RNF19B, RPS6KA1, SBNO2, SECTM1, SELPLG, SH3BP1, SIGLEC1, SIGLEC9, SIRPA, SLAMF7, SLC15A3, SLC43A2, SMAP2, SPI1, SQOR, STAT6, STK40, STX11, STXBP2, SUN2, TAP1, TBXAS1, TCIRG1,
TFEB, TGFB1, THEMIS2, TICAM1, TLR2, TLR8, TMEM127, TNFAIP2, TNFRSF14, TNFRSF1B, TNIP1, TOM1, TRAF1, TRIM22, TRIM25, TYMP, TYROBP, UNC93B1, VASP, VAV1, VSIR, WAS, WIPF1, ZC3H12A, ZNFX1
